Organism: Homo sapiens
Source: Harmonizome dataset Allen Brain Atlas Adult Human Brain Tissue Gene Expression Profiles
Set type: tissue
Association: gene-tissue associations by differential expression of gene across tissues
Measurement: gene expression by microarray

High expression (1597):
S1PR4, SLC22A7, SLC52A1, EIF4BP3, JMJD6, CPZ, RNASE2CP, CILP, OAS1, EPSTI1, HLA-F-AS1, FOXM1, LOC645752, BLZF1, IFIH1, NAP1L1, H2AC1, TFE3, NPBWR1, ASB18, ST13P2, EPB41L4A-AS2, PHF12, GIMAP1, TNFRSF8,
TTTY6B, SP100, MTSS2, ISG15, LOC441228, XAF1, DHRS4L1, IFI44, TARP, ZNF624, CASP14, SPNS3, KLHDC7B, NOP14-AS1, APOL4, UTP14A, BTN3A1, PLEKHO2, PPM1F, CRACR2A, SIPA1L2, HOXB13, PLCB3, CMYA5, ALAS2,
PRPF40B, BCAM, TTTY3B, GOLGA8EP, NUDT12, MX1, IFI44L, CIMAP1D, LOC643387, SLC67A1-AS, C3AR1, PROKR2, KRTAP5-2, NEUROG3, USP54, SFRP1, IFIT1, SPANXA2-OT1, KRTAP19-8, SMG1P2, NKAPL, MUC3A, TBXAS1, ZNF799, MB,
ATP1A2, ZNF592, LRCOL1, KIAA1549, OR2T4, CASKIN2, BTNL8, TFCP2L1, LOC729839, TRPC5, OR2W5, ANGPT2, FFAR4, FSAF1, ABHD1, CDK11B, P2RX3, BTN3A2, BST2, SERPINA6, FGFBP2, C18orf32, PARP9, L3MBTL4, AGMAT,
GDF7, NAT8B, OAS3, GATA4, ARHGEF35, IFI6, KIF24, EBP, RTL4, NCBP1, NDUFAF4, ESM1, MRPL35, GPCPD1, PLEKHN1, IFITM1, CLEC4M, OAS2, LTB4R, TEDAR, LINC02914, TRAK2, SLC19A3, COL4A4, FKBP10,
FAM199X, ITGB2, HDGF, EVC, HLA-H, PRSS56, CIRBP-AS1, IFITM3, OR5L2, ANP32CP, PTPN22, CKS2, TTLL2, UMOD, OR2T6, IFI27, ZBTB26, MYOG, ADGRF5P1, CHD6, HLA-J, SLC43A2, XIRP1, DEFB130A, PTCHD4,
TCL1B, LLGL2, CDH20, NOCT, DTD2, LOC284072, PDE6G, CMPK2, SEPTIN14, ABCA9, SLC51B, ZNF962P, CXCL11, SIM2, CRIPTO, RAC2, ATP5F1EP2, HLA-C, EPB42, NPHS2, STAT1, KRTAP4-4, TMPRSS3, ZNF56P, KCNJ16,
ZNF766, SACK1H, SH2D4A, LOC442293, DDX60L, NACC2, USP18, EGFR, GOLIM4, SERPINB2, RBM22, SAMD9, IRF9, HAPLN1, RAB5B, MXRA5, RSAD2, GLIS2, CEP350, HLA-F, PARP14, PWAR5, LOC100288788, TMOD4, GABRR3,
SLC38A3, CGB1, MYCT1, CSTF2T, CREBRF, TLL2, GEMIN8, GPR78, SYNPO2L, LINC01191, HMGB3P27, PCDHB1, LGALS9B, TNS2, FAM89A, LYAR, PHF6, ISX, PPIAP26, RGMA, APLN, TRIM49B, DHFR2, IL17C, LMOD1,
ISG20L2, S100A14, OLMALINC, MRPL11, SLFN5, ZNF610, FOXC1, SLC12A7, IFIT3, EBF3, HBD, CD6, ST13P18, LOC401242, CFB, DDX60, GJB2, PIGC, LOC392196, DNAJC9, DCUN1D1, RTP4, DSTNP3, FOXC2, LOC154761,
RXFP4, LMO2, MCHR2-AS1, C17orf75, PSMB8, ZDHHC6, C18ORF21, ZNF731P, SDHC, PRELID3A, TAGLN, ESAM, TMCO1, PAQR5, HSD17B12, KIRREL1, SCD5, TM6SF2, ZNF431, SLC6A19, PSPH, FAM9B, EIF3H, C1QTNF8, RIPK1,
ITGB8, ACTA2, TEKTL1, SP6, SLC20A2, ZNF117, RBMS3, DESI1, CHRND, CLDN5, TMC5, PSD2, TRIM15, VSIG10, MMP25, SMARCA2, ERN2, ZNF35, NFYB, IL17RE, LOC401021, TNNI2, IL38, KCNJ10, RAVER1,
OR2T12, PHYH, ZNF737, SPTY2D1, HERC5, ST13, GPR37, ACTG2, LOC727803, ELOA3P, PDCL, APOBEC3D, CYP17A1, C5orf58, H2AX, DHFR, ZNF185, CCDC87, FAM43B, ETFRF1, SLC8B1, DKKL1, VCY, CROCCP3, FOXE1,
ARMH4, TSKU, IGFBP7, GOLGA8J, UTF1, CTSG, LINC02897, LINC00654, NOTCH2, MAGEA8, DEPDC4, HYCC1, PMEPA1, OTUD6A, IFITM4P, CYP11B1, EIF4EBP2, CD34, CXCL3, TXLNGY, RAC3, CEP104, LOC113230, OTOP3, KDSR,
ZNF225, LRRC37A16P, CPXM2, ZNF688, SAV1, RASSF8, LINC01144, ZNF43, SOX17, LIAT1, GAPDHS, GAREM2, PLSCR1, BTN3A3, B2M, SLC4A8, FABP4, WDR43, FOXN1, INTS5, SLC6A11, ACSBG1, MX2, WBP1L, TACC3,
SLC19A4P, RAG1, TRIM29, LOC341378, SAMD4A, CSAG4, LMLN, LRRC15, MTMR10, SPMIP9, LOC441454, BEND6, CCDC43, ADAMDEC1, RHO, NOL6, HUS1, MGC16275, FGF8, KIFC1, ANP32AP1, HLA-A, UQCRBP1, FKBP4, OR52E8,
SLCO2B1, CPA3, SYDE1, ESRRA, ICAM2, PMP2, SETP10, SET, FGF21, LOC493754, RAB39A, IFT74, BRD7P3, DRC4, FUT3, GGACT, RPL24, SLC46A1, ZNF385A, GBP2, HBA1, CCNI2, GCSH, LOC643997, ZNHIT6,
FGR, KISS1R, TBC1D8, COL4A3, HBB, LOC342541, CNDP2, DDX19A, OBP2B, OTUD7A, MOGAT2, DIABLO, LINC00671, CNGA3, IFITM2, FAM95B1, HLA-B, FOXL2, GLIS3, ISCU, MYRF-AS1, GZMA, IRX5, ENKUR, IFNAR1,
CCN4, PTPN7, TMBIM4, MRAS, IFI16, F8, ZNF570, MYH11, TPH1, CD244, GGT3P, CUL5, VSIR, SPATA24, TK2, REP15, ZCRB1, CD200R1, BCORP1, ZNF99, COL8A1, NTN1, PYGM, HMX3, BBOF1,
TNFSF10, RNF20, LOC100128843, GNRHR, GRIK1, SOX18, UTY, AQP7P1, LOC441666, FMO5, ZNF396, MAGEB1, PHF11, TPM2, SLC34A3, DIRC1, KRTAP4-1, RNF144B, LOC390760, ZNF812P, PCDHB7, HNRNPCL1, ZNF85, KRTAP13-4, TRIL,
HEATR1, TAF1, TPT1P8, AKR1B10P1, CASP5, PPP6R3, ZNF503, NACA4P, LMX1B, RFX2, NCAPD2, ERG, TGFBR2, SLC35G3, PIK3AP1, ZC2HC1A, CTRB1, TNXB, PPIC, LRCH4, EIF5AL1, BATF2, CISH, IFIT2, DPRX,
KIAA1958, TAF12, SC5D, TYSND1, TDH, PYY2, DDX52, LIMD1, CXCL12, FAR2P1, ZNF598, CHRNB1, LTO1, HLA-K, QKI, ZNF443, EPB41L4A, IL32, HLA-E, CAV1, GFM1, C15orf40, ZNF157, NAT16, FZD10,
ATP1B2, ZNF479, LOC389834, RBMS2, SACK1E, ZNF423, HOXC4, RSPH6A, SNX5, LARP7, FMC1, TIPIN, H3-4, TSPAN12, GPSM3, TAS2R1, LOC729305, COQ10B, SAMD9L, MAFG-AS1, CTBP1-DT, ZNF66, PSME1, CASP10, OR11H4,
COX6C, PHF10, GJB6, LIMS3, FAM157A, FGF23, SMIM7, LEF1-AS1, F2RL1, ACTR2, TWSG1, TNFRSF10A, EBF1, NSA2, HMGB3P30, OR4N3P, SCGB1A1, ITGA1, LOC439951, NTPCR, YDJC, LINC00652, ITPRIP, OR5K3, C2orf72,
LINC01120, GAS2L1P2, CARMN, FAM216B, LINC00479, LOC393078, OR1L4, KCNC4, ATP5PB, NMI, LOC389842, ZNF362, TRIM21, ALKBH1, TEK, CCDC102B, UBAP1, TRIM22, IVNS1ABP, GNG11, TRIM8, RNASEL, ZYX, DAB2, HBP1,
SLC38A2, TLK2, EDN3, SELE, EXT1, GCM1, GCGR, NDUFS4, MYL2, ABCE1, PABPC3, NEUROG1, TDRD3, TRAF1, LINC02249, PLEKHF1, GATA6, DDX59, VWA1, PSMA3, KRTAP5-10, TMEM277P, POLR2A, CD300C, PRTFDC1,
GIMAP7, ELOVL2, ADGRF5P2, ZNF730, TNF, TBXT, ARHGAP23, NUTM2D, CHURC1, CHORDC1, TTLL10, CCDC150, LGI2, DTX3L, FLJ43681, NAT1, PPP1R14B, HMGB3P6, UQCRB, TSACC, CLASP1, TBX6, SLITRK2, TOM1, LCE6A,
ADGRF5, ODAD1, FLJ11292, DACT2, ARFIP1, KCNQ1OT1, RWDD1, DENND2D, LLGL1, MRPS28, PMPCB, VSTM2B, NEDD1, SIGLEC15, HPSE2, ZC3H12D, TMEM213, JAG1, EIF3J, TTC4, SLC2A4, CBR4, MGC72080, LRRC41, TCIRG1,
PREX2, NARS1, MCM9, GLB1L2, FFAR1, LOC400750, EQTN, UBE2O, FLYWCH2, ABCA11P, H1-9P, CAVIN2, UCP3, FAM184B, GIMAP2, NUCKS1, GLUL, PARD6G, LOC646050, FNTA, AOC1, COLCA1, ACR, MAP1LC3BP1, TMED10P1,
MROH7, ZBED1, RLN2, CYP2F1, G6PC1, CDK3, ALDH1A3, FTHL17, TMEM95, GTF2IRD1, DCAF8L2, IRF2, GJA10, PAXIP1-AS2, PITX2, TNFRSF10B, SLC7A10, PARS2, KRTAP5-8, EPM2A, FAM124B, C6orf47, CRIPT, ENOX2, ZNF138,
ORMDL3, NHLH1, MTX3, SYCE3, PDGFRA, EIF2AK2, GNA12, TRIM38, ODAPH, PCDH12, SRD5A2, UBA3, SPACDR, TP53TG5, MYOZ3, SLC10A3, LAP3, LINC00687, HMGB1P16, ITPR2, NUCB1, CHMP5, UNC13D, SLC35A4, DNAJC18,
SEMG2, LOC729141, CCDC62, PTMA, LOC643438, STYXL2, METAP1D, ATP8B3, LINC00626, CIB3, LRP10, HRC, CCDC13, CDADC1, ZNF181, COBLL1, MTF1, COX4I2, TATDN3, SRP14P1, MCUR1, ALX3, NKX6-1, GREM1, CRCT1,
A2M, LCE1E, NOP56P2, KCNMB1, GIMAP6, KIF11, USP6NL, HPGD, H2AC17, SLC26A1, EXD2, RASSF4, HCG9, TAS2R50, ZNF732, RDH11, PTAFR, ELF1, H1-7, HSPE1P7, OASL, CGNL1, GPR179, RALA, ZNF559,
FTH1P20, SSR3, OR2H1, LOC400553, CFAP46, ITGAV, MACF1, CTAGE6, GBP5, KIF27, ARHGAP11B, ARPIN, RBP2, SEC14L4, TMEM187, MED29, YWHAEP5, BDNF-AS, TMCO2, GUCD1, VSTM4, TMEM255B, PPP6R1, CARD6, SPMIP5,
NDUFS5P7, CAPN14, TLR3, DMBT1, PIK3CA, SSTR3, LOC344593, IGF1R, RPA3, NLRC5, FAM234A, DUXA, SSB, UBL4B, EFNA4, LINC00174, SMOX, ZNF708, LPIN3, P2RY2, EVI5, FLJ45079, CYP3A4, SOS2, LIX1L,
CELF5, F11R, PLA2G7, FERD3L, FAM215A, DDX3X, PRKG2, MUC6, NFE2L1, LRG1, LOC401480, GAL3ST1, CHRDL2, LINC00205, SLAMF7, MINDY1, PTGDR2, CLEC3B, RNPS1, SEPSECS, KRTAP10-9, NID2, GBP3, MT1M, C9orf78,
LOC392352, FAM120C, UBE2L3, PPP1R8, HHAT, HINT3, SLC4A9, LOC100129104, ZNF684, TM4SF18, CPA5, OGDH, HBA2, TAF5L, SEC24B, PTGER4P2-CDK2AP2P2, KCTD18, GPAM, SLC16A5, MBOAT1, ZNF502, WFDC10B, DIPK2B, GALNT8, LOC402644,
RAB30, RNF113B, SETSIP, RIOK3, NDUFA6, SMIM3, TYW1B, CRYBG3, TRIM35, F3, PCYT1A, MARVELD2, CDCA3, ITGA8, PDE4B, UCA1, CBLL1, MAGEB16, CEACAM20, TRIM5, STEEP1, ZNF733P, H3C12, TRIM16L, IL10RB,
SLC10A1, SDC3, LMTK2, MYL9, INSIG1, ENTPD1, COLEC12, IDE, HMGCS2, HTR6, EIF2D, VWA7, F13A1, UBTD1, ATP5PDP3, PAX1, PSMB9, SLC39A8, TMEM89, GLRA1, MARCKSL1, TARS3, C9orf43, CPS1-IT1, CT47B1,
KRT8, NPW, CHD2, ABCG2, C9orf85, KLHL4, MICALL1, EDN1, MAP3K20, PHLPP1, SDC4, ZNF646, AVP, ST13P1, MPC1, CXCL17, DHODH, LOC100129455, PLAT, SLC44A2, F2RL2, CDH3, HMGB3P1, TAS2R19, CYYR1,
KAT2B, DNAI3, ARL17B, LOC100128164, SLC7A8, VASN, SPOCK2, GYPC, ADA2, CMTM3, DRC8, AMFR, SLC52A3, RAB6C, GABPB2, SAPCD2, CRNKL1, TMEM273, PPARD, NBR2, SP110, ANP32D, OR10H2, CCDC66, PCP4L1,
TNFRSF10C, LOC401777, PECAM1, SPATA4, RIPK3, TTC36, ITPR3, SLC25A19, RAB31, ADAM33, FERMT3, EPAS1, SPINK8, BTF3, FAM133B, C21orf58, CA5A, MIR100HG, RPL23A, CABP2, MYBPC3, TBX10, RAD18, PPARA, CLDN15,
RAB8A, FETUB, ZNF92, ASTL, RAB4A, FLJ38668, GUSBP1, FREY1, RSL24D1P11, AXDND1, TOGARAM2, PTPRE, MAPK4, ZNF224, ERICH4, ZNHIT1, FXYD3, MRPL19, GPAT3, SPTLC2, FHL5, CLEC2B, IPO7, VAMP2, KRTAP10-5,
FAM110D, DCDC1, SEMA3D, MORC1, EGLN3, ATXN3L, MOS, CPA4, RBPMS, SYPL2, OTUD6B, LCE4A, NBPF3, OR6C74, ACAD10, USP27X-DT, SLC16A1, SLC38A5, HIPK3, GLI3, OR10G2, ZNF626, NCR1, TMEM97, OLIG1,
GLTP, ATP10B, MYOD1, KRT15, SETD3, FLT1, PNRC2, BTN2A1, PLA2G5, PAQR8, PCYT1B, UCMA, ZNF496, SMARCA5, RFX5, NOSTRIN, NLGN3, LZIC, ZNF165, RAB42, SGCB, NFATC1, FLI1, MN1, HOMEZ,
EXOC5, UBLCP1, NCR2, GAS2, SLC39A11, P2RX2, HBBP1, OTULINL, MTIF3, LINC00471, RASGEF1B, SLC14A1, LENG1, TFDP2, ZNF675, LOC283701, NUFIP1, STARD8, FOXS1, FRK, SPN, HDAC1, MUSK, IFNAR2, SMTNL2,
PPT1, MPZ, BACE2, RAB18, MLKL, RNF213, CIRSR, PARP4, OR4F21, VAMP5, LENEP, DCAF12L2, SANBR, PGGT1B, TARS1, CEBPZ, DCLK3, PRDM5, LOC284648, SASH1, IFNL2, NAA25, BAAT, DPY19L1, CBX1,
RIGI, TRIM34, MCC, TPTE2P3, LOC727799, CALD1, SHROOM4, CHI3L1, FAM74A1, ATP5F1C, ZNF341, RELL1, PDCD6IP, NPY4R, C1orf54, LSMEM2, BIRC2, TJP1, LMO7DN, CSH1, PYCR2, CHCHD7, GPX2, TMEM151A, PDPN,
HES1, CALR, UBE2NL, MISP, ELOVL7, MMEL1, GLYATL1, TMEM37, EGFL6, MAPT-AS1, MAP9, NKX2-8, ITGA6, MIX23, MAP1LC3C, RIPPLY3, FN3K, ELOVL1, COA4, CHMP2B, TBC1D22A-AS1, TMEM171, SPAG9, LEPROT, LOC728613,
NLRP9, GARIN5A, CD48, ZNF616, RPL17P50, CHST3, LTBR, ZNF107, ZNF788P, FAM193B, ROCK1, THAP5, CIMIP7, PPTC7, SPANXB1, RNASE4, LOC100289350, LLPH, FBXL19, SH3BP4, TLX1, MAX, NXF3, SLC2A1, RRBP1,
ADAM8, VAX2, CTDSP1, LOC730110, CYP3A43, ADGRA2, RGCC, IRF8, WFDC8, NRP1, PCDH9, ARHGEF5, ZNF284, MYO1B, RAB10, NAV2, WBP11P1, BEST4, ZSCAN10, ERICH2, CYP1B1, ITM2B, SMOC1, FER1L4, SNRPF,
SLC25A53, PES1, CEBPE, RBM6, JPT2, USF2, TCAF1, FAM149B1, PDCD1, FHDC1, COMP, ZSCAN2, NOB1, CCR9, CES1, YBX3, CD8B, IQGAP1, GP1BA, MATN3, CLIC2, SNX8, SMCR5, OLFML2A, CCT6A2P,
CIMAP1C, RNF138, PTP4A1, GBP4, ZNF217, SCUBE1, ZNF728, C1orf210, ZMIZ1, PRTG, CBX8, PIK3R5, TRAM1, CYSLTR1, ANKRD31, CIBAR2, KRTAP10-10, FOXQ1, PTGR2, KCNIP1, GPD1, ACADL, CMKLR1, SESTD1, LEMD2,
TCF12, CACTIN, ANKRD34B, RGS5, NOD2, TMPPE, RNF141, COPZ2, GRAMD1C, WDR86-AS1, ZC4H2, EML2, ERAP2, RNF222, HOXB7, ZNF746, ZFYVE16, PPP1R3B, CSAG1, MGAT1, TF, RPL26L1, KRT6C, HEPACAM, KSR1,
PFDN4, PADI4, FATE1, CD4, ACBD5, TMEM86B, BMP5, LILRA1, SEPTIN2, NECAP2, MFAP3L, LCE3B, MYLK, ROBO4, ZNF480, ITM2A, CCL21, CCDC93, PEX2, ADAMTSL4, ZNF683, KISS1, CLEC7A, NRG1, SYT15,
TIE1, SMIM12, DHCR24, DLX4, HTRA3, INHBA, RABL3, LRRC3, STPG1, RHNO1, ISG20, DEFB104A, NT5E, FN1, MYL11, PEAR1, MYLK2, TESMIN, IL20RB, SPAG7, LGALS3BP, TPT1, BAMBI, SPATA32, ENG,
SRP9, ZMAT3, KDR, UBE2Q2P1, H6PD, SPACA3, FKBP15, CFAP97D1, ARHGAP31, ASB5, ESR1, HMGB3P24, ATP13A5, CD7, S100B, NEAT1, CRTAP, SNAP29, TRIP10, ZBTB3, ERLIN2, HTATSF1, WDR89, GJA4, VEZF1,
BTNL9, S1PR5, CCND1, ABCC6, IRAG1, WDR75, SIGLEC6, TNIP2, THNSL1, RHOBTB2, NMBR, FOXL1, CARINH, SNRPG, AOC3, TCHH, RHBDD1, TMEM129, TDRD5, OPA3, ARSF, ZNF367, DLC1, ZNF595, RMDN1,
ZNF813, CHRM4, MED28, SLC47A1, FYB2, ZNF257, JAM2, FBLIM1, MATR3, ICOSLG, TBX3, CTRC, AKR1E2, TCP1P3, APOL3, TAL1, ITPRID2, ICAM1, POGK, KRTAP10-8, CD209, PLSCR5, LOC440570, ZNF530, APC,
EIF5B, ALDH1B1, RUVBL1, BROX, LOC392264, MRPL46, HS3ST5, ANKRD20A12P, CASP4, DDA1, LOC389705, MYMK, RSPH14, SELENOS, ALDH3B1, TRIM14, ACVRL1, SMARCE1, CD79A, FAM90A27P, DHRS9, AGBL2, RBM12B, DEFB128, SPSB4,
ENPP7, USP17L25, HOXA4, HDAC2, CCDC163, NDUFS5P2, ZNF141, TPTEP1, TMEM175, FUNDC2, CHRM5, IL20RA, SAXO6, CASP8, DCN, LOC646513, BCL2, CCRL2, ENPP6, ZNHIT2, TSNARE1, ZFP36L1, ID1, PNKP, CYP11A1,
OGN, ITGA5, BBS5, MAST4, CRABP1, ATP11A, TAFA5, NQO1, FAM8A1, ZNG1F, DNAJC15, ERICH1, LCE1C, RYR3, SF3B4, MBD2, CYP4F2, SLC3A2, GNG5, WWP1, USP38, SLC12A4, MRGPRG-AS1, ADCY8, DMRT2,
CRIP1, SLC16A4, WWC2, MYF6, CDC14A, TBX15, CYGB, C20orf144, PCED1B, C10orf53, ACAN, ADRB2, RRAS, LAMB2, TMEM14C, KRT81, SBSN, SLC30A1, EIF3M, PNPLA1, LGALS9C, TMEM82, PGM5-AS1, CAPN2, LRRC17,
COL14A1, ABCB1, ZNF840P, LYPD2, KIAA1328, STON1, CLIC5, APOL1, LTBP1, HELB, GALNT10, GLIPR1L2, TBXA2R, EEF1A1P32, HAMP, SIGLEC10, SIGLEC11, ACTMAP, SETX, CXorf38, IL15, MPP1

Low expression (36):
- PPOX (protoporphyrinogen oxidase)
- EXOSC4 (exosome component 4)
- SMYD5 (SMYD family member 5)
- TOR1B (torsin family 1 member B)
- ZNF544 (zinc finger protein 544)
- KPTN (kaptin, actin binding protein)
- EXOSC1 (exosome component 1)
- ZNF628 (zinc finger protein 628)
- CPSF6 (cleavage and polyadenylation specific factor 6)
- ATG2A (autophagy related 2A)
- CFAP20 (cilia and flagella associated protein 20)
- EIPR1 (EARP complex and GARP complex interacting protein 1)
- MATCAP2 (microtubule associated tyrosine carboxypeptidase 2)
- SUV39H2 (SUV39H2 histone lysine methyltransferase)
- CTAGE4 (CTAGE family member 4)
- TUBGCP6 (tubulin gamma complex component 6)
- NOXA1 (NADPH oxidase activator 1)
- DCP2 (decapping mRNA 2)
- ENDOG (endonuclease G)
- NAA10 (N-alpha-acetyltransferase 10, NatA catalytic subunit)
- LOC401127
- ESS2 (ess-2 spliceosome associated protein)
- KDM1A (lysine demethylase 1A)
- ZNF74 (zinc finger protein 74)
- RMP64 (ribonuclease MRP subunit p64)
- WARS2 (tryptophanyl tRNA synthetase 2, mitochondrial)
- NR4A3 (nuclear receptor subfamily 4 group A member 3)
- PCDHB17P (protocadherin beta 17 pseudogene)
- ASB1 (ankyrin repeat and SOCS box containing 1)
- PGLYRP2 (peptidoglycan recognition protein 2)
- ZGLP1 (zinc finger GATA like protein 1)
- TLCD3A (TLC domain containing 3A)
- PTOV1 (PTOV1 extended AT-hook containing adaptor protein)
- HMGN4 (high mobility group nucleosomal binding domain 4)
- VEZT (vezatin, adherens junctions transmembrane protein)
- REX1BD (required for excision 1-B domain containing)

Gene list: principal sensory nucleus of trigeminal nerve, right
